# PC(16:0/20:3(8Z,11Z,14Z))

Organism: Homo sapiens
Source: Harmonizome dataset HMDB Metabolites of Enzymes
Set type: metabolite
Association: protein-metabolite associations by manual literature curation
Measurement: association by literature curation

Genes (77):
ATP8B3, PLSCR1, ATP10D, PNPLA6, PLA2G4E, SCGB1A1, PITPNM3, PITPNM1, CHKA, PEMT, PCYT1B, CEPT1, PLA2G2A, PLA2G2C, PLD3, PLSCR2, PLD6, LPCAT1, ATP8A1, SGMS1, PLA2G2F, PLSCR3, ARFGAP1, PLA2G4D, LPCAT3,
PCYT1A, PLSCR5, PEBP4, CLC, PLD1, ATP10B, PLA2G12A, PITPNA, LYPLA2, ATP11A, ABCB4, PLD4, PLSCR4, PLA2G4F, PLA2G3, PLA2G1B, ATP10A, PLA2G4C, PEBP1, ATP11C, PLA2G15, LRAT, PLA2G2E, ATP11B, PTDSS1,
ATP8A2, PITPNB, PLD2, APOA5, PLCD3, PLTP, PLB1, PITPNM2, SGMS2, ATP8B2, PLA2G4A, ATP8B4, LCAT, BDH1, PLA2G2D, CHPT1, LYPLA1, ATP9A, ATP8B1, LPCAT2, PLA2G5, PLA2G12B, MOGAT2, PLA2G4B, PCTP,
PLA2G6, PLA2G10

Link: http://www.hmdb.ca/metabolites/HMDB07981
